# DLX1 (distal-less homeobox 1)

Organism: Homo sapiens
Source: ChEA3 tissue library, heart
Content: genes co-expressed with the factor in samples of this tissue

Co-expressed genes (299):
FOXL2, RGS10, ANXA2, CDKN2A, TXN, SYT1, NAT1, ETHE1, ADTRP, RNF182, PRR5L, RPL13AP20, AXL, TPBG, TBX19, CFAP300, GDNF, TES, SMURF2, DLX2, NABP1, EXT1, EVA1A, LCTL, NRIP3,
AC098614.2, ITGA2, APC2, ALG5, CYP24A1, STX1A, S100A11, EIF2S2, DYNLT4, FST, BASP1, SEC61B, MYEOV, INHBA, AGA, TIGAR, CD44, TNFRSF10D, RAB31, DKK1, UCN2, PDLIM4, IL11, PHLDA2, SERINC2,
LRRC8E, FN1, CDK7, TNFRSF10B, ANO10, EDA2R, BUB3, TAF13, GPRC5A, IKBIP, SH3BGRL3, RPS27L, PRAG1, DEPDC7, FAM114A1, IFITM10, ALG1, DDB2, SFT2D1, PPP1R18, ASPHD2, BLOC1S2, C6orf132, DAW1, SYNC,
PSG5, CTD-3199J23.6, SERP1, SERPINE1, GSDME, COL1A1, RTN4, ATP6V1E2, HSF2BP, PLIN3, C12orf75, CEP15, EPHA2, PRSS23, DRP2, COMT, MICAL2, PAWR, YIPF2, ITGB5, ACTN1, PLK3, TOX2, YIPF5, SPARC,
ARHGEF35, PGRMC2, DNASE2, FRG1DP, RIPK2, OCIAD2, TM2D2, SNORC, SLC17A9, CKLF, SDF2, ITGA3, RP11-49K24.6, SH3RF1, LTB4R2, SLC1A1, PXDN, GGACT, CCN2, VOPP1, CD63, CCIN, LGALS1, ARF4, MYH9,
ANXA5, FAM24B, IFNWP19, SRPRB, TBC1D2, DNAAF8, ACTN4, APRT, RALA, COL4A2, EDIL3, ARL4D, TMCO1, SLC35B3, FRMD6, RGS4, TOR1A, FAM53A, SEC61G, PRSS12, GPX8, DOK1, ATP6AP2, CAPN2, FCHSD1,
QSOX1, CREB3, LAMP1, SDC1, PHLDA3, NIBAN2, FANK1, TRPA1, RGS7, HARBI1, NT5E, GALNT1, EMP3, SEPTIN11, CARS1, GDF15, SEMA4F, TMEM267, UCHL1, ORMDL2, WNK4, MMP14, MTHFD2, TSPAN5, EPS8L2,
LIPG, PTCHD4, RABIF, TMEM171, CAP1, PWP1, SGTB, MTCL3, APMAP, CCN1, MEA1, LRRC56, BFSP1, CST2, AMIGO2, LIMA1, OSTC, PGM2L1, PIGV, RND3, KRT86, CKAP4, COL1A2, LOXL2, RPL12P16,
RAB13, AFAP1, GCC1, MOCOS, CABCOCO1, SPRED3, TMEM79, NLRP10, KCNS1, NIPAL3, ITGB1, RRAS2, C11orf24, NME1, BCL10, DENND10, RABEPK, ABHD4, GOLT1B, NANOS3, LENG9, BUD31, ARF6, TPST1, SEZ6L2,
NEK6, OXTR, SERPINE2, TBL2, SLC25A43, FKBP14, CLPTM1L, EDEM1, MSC, CDH4, ZNF804A, TMEM200A, GGN, LOX, CSGALNACT2, TLCD1, S100A16, IL1A, KDELR2, RPL29P19, ALCAM, ATP1B3, POLR3H, DDR2, RP11-561B11.2,
P4HA2, ZNF560, CMKLR2, PSMD4P1, ATP8B1, DRC11, RGS20, SLC20A1, ANXA1, ADM2, S100A3, SESN2, RNF39, NRBF2, SLC35H1, IRAK1, CTAGE1, PDIA5, SLC7A11, GCKR, RAB36, GALNT10, TPI1P2, AHRR, AP1S1,
TMEM14A, GDF6, ACOT7, PGM3, ADAM9, DIAPH3, CBLN3, SBDSP1, UBE2Z, GPR150, COL8A1, FMN2, TWF1, NTM, ASPHD1, GFPT1, PLAUR, NAGK, MED10, GNL1, IFNE, ELOVL4, RAI14, PI4K2A
